Organism: Homo sapiens
Source: Harmonizome dataset HMDB Metabolites of Enzymes
Set type: metabolite
Association: protein-metabolite associations by manual literature curation
Measurement: association by literature curation

Genes (34):
LIPE, CEL, CPT1B, PNPLA4, CES1, PLB1, APOB, CPT1A, PNLIPRP2, PNLIP, APOA5, PNLIPRP1, LPL, APOA4, LIPA, MTTP, SLC27A1, LIPF, MOGAT2, LIPC, LIPG, DGAT1, CD36, P4HB, MOGAT1,
APOA1, APOC3, MOGAT3, CPT2, APOE, MGLL, DGAT2, PNPLA3, CETP

Gene list: TG(18:4(6Z,9Z,12Z,15Z)/20:5(5Z,8Z,11Z,14Z,17Z)/o-18:0)
Link: http://www.hmdb.ca/metabolites/HMDB55518
